L-glutamate transmembrane transporter activity
Candida albicans SC5314, Gene Ontology annotations

Enables the transfer of L-glutamate from one side of a membrane to the other. L-glutamate is the anion of 2-aminopentanedioic acid.

Identifier: GO:0005313
Parent terms: is a dicarboxylic acid transmembrane transporter activity; is a acidic amino acid transmembrane transporter activity; is a L-amino acid transmembrane transporter activity
Aspect: molecular function
Evidence codes: IBA biological aspect of ancestor

Genes annotated directly: enables, IBA (4):
AGC1, CAALFM_C604110WA, AVT7, CAALFM_CR05480WA
